Organism: Schizosaccharomyces pombe
Source: PomBase single-locus phenotype annotations

Genes whose perturbation gives this phenotype (2):
- atg7 (activating enzyme Atg7p): atg7delta (deletion, Substance quantification) PMID:33138913
- atg43 (mitophagy receptor Atg43): atg43-deltaAIM (amino_acid_mutation, Not assayed or wild type, Substance quantification) PMID:33138913

Phenotype: decreased cellular superoxide level during nitrogen starvation
A cell phenotype in which the amount of superoxide measured in a cell that is subject to nitrogen starvation is lower than normal.
Identifier: FYPO:0007602
Synonyms: decreased cellular superoxide level during nitrogen depletion; decreased cellular superoxide level during nitrogen deprivation
Parent terms: is a altered level of substance in cell during nitrogen starvation
